# Lymphoma, Hodgkin

Organism: Homo sapiens
Source: miEAA, HMDD precursor

microRNAs (38):
- hsa-let-7a-1
- hsa-let-7a-2
- hsa-let-7a-3
- hsa-mir-106a
- hsa-mir-106b
- hsa-mir-122
- hsa-mir-128-1
- hsa-mir-128-2
- hsa-mir-144
- hsa-mir-155
- hsa-mir-16-1
- hsa-mir-16-2
- hsa-mir-17
- hsa-mir-182
- hsa-mir-183
- hsa-mir-18a
- hsa-mir-196a-1
- hsa-mir-1973
- hsa-mir-19a
- hsa-mir-19b-1
- hsa-mir-19b-2
- hsa-mir-205
- hsa-mir-20a
- hsa-mir-21
- hsa-mir-212
- hsa-mir-23b
- hsa-mir-24-1
- hsa-mir-24-2
- hsa-mir-28
- hsa-mir-494
- hsa-mir-510
- hsa-mir-520a
- hsa-mir-9-1
- hsa-mir-9-2
- hsa-mir-9-3
- hsa-mir-92a-1
- hsa-mir-92a-2
- hsa-mir-96
